Relations of Homo sapiens MYL9 in curated interaction databases, through Pathway Commons

MYL9 interacts with AKT3 (IntAct/BioGRID) [PMID 30833792]; ANLN (BioGRID) [PMID 31586073]; AURKB (BioGRID) [PMID 31586073]; BMI1 (IntAct) [PMID 34316702]; BTF3 (BioGRID) [PMID 33644029]; CAPZB (BioGRID) [PMID 35271311]; CBL (BioGRID) [PMID 36470425]; CCDC141 (IntAct) [PMID 20956536]; CCND2 (BioGRID) [PMID 27371349]; CDC42BPA (HPRD) [PMID 11283256]; CFTR (IntAct/BioGRID) [PMID 26618866, 29924966]; CHMP4B (BioGRID) [PMID 31586073]; CHUK (HPRD) [PMID 14743216]; CIT (BioGRID) [PMID 31586073]; COPB2 (HPRD) [PMID 14743216]; DISC1 (IntAct) [PMID 20956536]; DYRK1A (BioGRID) [PMID 30979931]; ECT2 (BioGRID) [PMID 31586073]; EIF2S2 (BioGRID) [PMID 26344197]; EIF3I (BioGRID) [PMID 26344197]; FBXO25 (BioGRID) [PMID 20473970]; FGD5 (BioGRID) [PMID 33762435]; FOXD3 (IntAct/BioGRID) [PMID 25609649]; FOXP1 (IntAct/BioGRID) [PMID 25609649]; HDAC6 (BioGRID) [PMID 35676659].
MYL9 interacts with HEXIM1 (BioGRID) [PMID 29845934]; HSPB1 (IntAct/BioGRID) [PMID 25277244]; IKBKG (HPRD) [PMID 14743216]; KIF14 (BioGRID) [PMID 31586073]; KIF20A (BioGRID) [PMID 31586073]; KIF23 (BioGRID) [PMID 31586073]; KLC1 (HPRD) [PMID 15987681]; LARP7 (BioGRID) [PMID 29845934]; LRRK2 (IntAct/BioGRID) [PMID 20876399, 24510904]; MAP2K4 (HPRD) [PMID 12391307]; MAP3K3 (HPRD) [PMID 12391307]; MAPK14 (HPRD) [PMID 12391307]; MAPK8 (HPRD) [PMID 12391307]; MAX (HPRD) [PMID 12391307]; MCM2 (BioGRID) [PMID 25963833]; MICB (IntAct/BioGRID) [PMID 30833792]; MSGN1 (IntAct/BioGRID) [PMID 32296183]; MYC (BioGRID/HPRD) [PMID 12391307, 35013218]; MYH10 (BioGRID) [PMID 35271311]; MYH14 (BioGRID) [PMID 22863883]; MYH9 (IntAct/BioGRID/HPRD) [PMID 16169070, 22863883, 35271311]; MYL12A (BioGRID) [PMID 22863883, 35271311]; MYL12B (BioGRID) [PMID 35271311]; MYL6 (BioGRID) [PMID 35271311]; MYL6B (BioGRID) [PMID 35271311].
MYL9 interacts with MYLK (BioGRID) [PMID 36736316]; NFKB1 (HPRD) [PMID 14743216]; NFKB2 (HPRD) [PMID 14743216]; NFKBIA (HPRD) [PMID 14743216]; NFKBIE (HPRD) [PMID 14743216]; NOD2 (IntAct/BioGRID) [PMID 30833792]; NPC1 (BioGRID) [PMID 33144569]; OCRL (IntAct) [PMID 25107275]; OPTN (BioGRID) [PMID 33545068]; PAX5 (BioGRID) [PMID 25609649]; PIP4K2B (BioGRID) [PMID 26344197]; PIP4K2C (BioGRID) [PMID 26344197]; PLEKHA4 (BioGRID) [PMID 31091453]; PRC1 (BioGRID) [PMID 31586073]; PRKAA1 (IntAct/DIP) [PMID 17486097]; REL (HPRD) [PMID 14743216]; RELA (HPRD) [PMID 14743216]; SIK2 (BioGRID) [PMID 33947818]; SP1 (BioGRID) [PMID 22266860]; TCEAL2 (BioGRID) [PMID 33961781]; TES (BioGRID) [PMID 28378594]; TET2 (BioGRID) [PMID 29735542]; TFCP2 (BioGRID) [PMID 31501420]; TNIP1 (HPRD) [PMID 14743216]; TNIP2 (HPRD) [PMID 14743216].
MYL9 interacts with TP53 (BioGRID) [PMID 20308539]; TP63 (BioGRID) [PMID 20308539]; TP73 (BioGRID) [PMID 20308539]; TRIM37 (BioGRID) [PMID 33194618]; TXN2 (IntAct/BioGRID) [PMID 32296183]; YAP1 (BioGRID) [PMID 31501420].